# HP_CEREBRAL_ARTERIOVENOUS_MALFORMATION

Organism: Homo sapiens
Source: MSigDB 2026.2.Hs, Human Phenotype Ontology

Cerebral arteriovenous malformation. An anomalous configuration of blood vessels that shunts arterial blood directly into veins without passing through the capillaries and that is located in the brain. []

Members (7):
- ACVRL1 (activin A receptor like type 1)
- ENG (endoglin)
- GDF2 (growth differentiation factor 2)
- IL6 (interleukin 6)
- KRAS (KRas proto-oncogene, GTPase)
- RASA1 (RAS p21 protein activator 1)
- SMAD4 (SMAD family member 4)

Exact source: HP:0002408
